regulation of T cell mediated immune response to tumor cell
Canis lupus familiaris, Gene Ontology annotations

Any process that modulates the frequency, rate, or extent of a T cell mediated immune response to tumor cell.

Identifier: GO:0002840
Synonyms: regulation of T cell mediated immune response to tumour cell; regulation of T lymphocyte mediated immune response to tumor cell; regulation of T-cell mediated immune response to tumor cell; regulation of T-lymphocyte mediated immune response to tumor cell
Parent terms: is a regulation of T cell mediated immunity; is a regulation of immune response to tumor cell
Regulates: regulates T cell mediated immune response to tumor cell
Child terms with annotated genes: negative regulation of T cell mediated immune response to tumor cell (4); positive regulation of T cell mediated immune response to tumor cell (5); regulation of T cell tolerance induction to tumor cell (1); regulation of T cell mediated cytotoxicity directed against tumor cell target (1)
Aspect: biological process
Evidence codes: ISS sequence or structural similarity

Genes annotated directly (1):
- HMGB1 (high mobility group box 1): involved in, ISS

Further genes annotated to more specific terms (10):
- AHR (aryl hydrocarbon receptor)
- BTLA (B and T lymphocyte associated)
- FBXO38 (F-box protein 38)
- IL4I1 (interleukin 4 induced 1)
- KLHL22 (kelch like family member 22)
- LAG3 (lymphocyte activating 3)
- PRKAA1 (protein kinase AMP-activated catalytic subunit alpha 1)
- SLC22A13 (solute carrier family 22 member 13)
- USP5 (ubiquitin specific peptidase 5)
- YWHAG (tyrosine 3-monooxygenase/tryptophan 5-monooxygenase activation protein gamma)
